Disease: lacrimoauriculodentodigital syndrome 2
Species: Drosophila melanogaster
Database: Alliance of Genome Resources disease annotations
Description: A LADD syndrome that has material basis in heterozygous mutation in the tyrosine kinase domain of the FGFR3 gene on chromosome 4p16 and that is mainly affecting lacrimal glands and ducts, salivary glands and ducts, ears, teeth, and distal limb segments.
Identifier: DOID:0081371
Synonyms: Lacrimo-auriculo-dento-digital syndrome 2; LADD2; LADD Syndrome 2
Parent terms: is a autosomal dominant disease; is a LADD syndrome
Evidence codes: IEA electronic annotation

Associated genes (2):
- btl (breathless): implicated via orthology, IEA based on FGFR3 (Hsa)
- htl (heartless): implicated via orthology, IEA based on FGFR3 (Hsa)
